GO term: protein N-acetylglucosaminyltransferase complex
Species: Sus scrofa
Database: Gene Ontology annotations
Description: A protein complex capable of protein N-acetylglucosaminyltransferase activity, the addition of nucleotide-activated sugars onto the polypeptide according to reaction: UDP-N-acetyl-D-glucosamine + protein = UDP + 4-N-(N-acetyl-D-glucosaminyl)-protein. The complex has different compositions in different species: In mammals it is often a homotrimer, in bacteria a heterotetramer of 2 different subunits.
Identifier: GO:0017122
Synonyms: O-GlcNAc transferase complex; UDP-N-acetylglucosamine-peptide N-acetylglucosaminyltransferase
Parent terms: is a intracellular protein-containing complex; is a transferase complex
Aspect: cellular component
Evidence codes: IEA electronic annotation

Genes annotated directly (1):
- OGT (O-linked N-acetylglucosamine (GlcNAc) transferase): part of, IEA
